maintenance of location in cell (GO:0051651)
Rattus norvegicus, miEAA, GO Annotations indirect mature

microRNAs (2):
- rno-miR-327
- rno-miR-7a-5p
